Organism: Homo sapiens
Source: Enrichr library Rummagene transcription factors
Set type: gene sets mined from supplementary tables of open-access papers
Resource: https://rummagene.com/

Genes (1685):
A1BG, A2M, AASS, ABCC12, ABCG2, ABHD12, ABHD17A, ABI3, ABRA, ABTB1, ABTB2, ACAA1, ACADS, ACP2, ACRBP, ACSL1, ACSS2, ACTA1, ACTA2, ACTC1, ACTL6B, ACTN2, ACTR1A, ACVRL1, ADAM15,
ADAM28, ADAMTS16, ADAMTS18, ADAMTSL4, ADCK2, ADCY1, ADCY2, ADCY4, ADGRE2, ADGRE5, ADGRF5, ADGRG1, ADGRG3, ADHFE1, ADIPOR1, ADM, ADPRHL1, ADRA2A, ADRA2B, ADRA2C, ADSS1, AFAP1L1, AFP, AGFG2, AGPAT1,
AGT, AHSG, AIF1, AK1, AKAP12, AKAP14, AKR1B10, AKR1B15, AKR1C1, AKR1C2, AKR1C3, AKR1C4, AKR1E2, AKT1S1, ALAS1, ALDOB, ALPL, AMER3, AMHR2, ANG, ANGPT1, ANKRD1, ANKRD44, ANPEP, ANXA1,
ANXA4, AOX1, AP1M1, APBB1, APELA, APLNR, APOBEC2, APOC1, APOC3, APOD, AQP1, AQP5, ARFGAP2, ARFGEF3, ARG1, ARHGAP24, ARHGAP31, ARHGDIA, ARHGDIB, ARL2BP, ARRB1, ASB12, ASB2, ASB8, ASCC2,
ASPDH, ASPHD1, ASS1, ATCAY, ATF6, ATF6B, ATG4A, ATG4D, ATM, ATOH1, ATOSB, ATP12A, ATP13A5, ATP1A2, ATP1B1, ATP1B2, ATP5F1B, ATP5MC1, ATP6AP1, ATP6V0D1, ATP6V0E2, ATP6V1G2, ATRNL1, AVIL, B3GNT7,
B4GAT1, BAD, BAK1, BAMBI, BARX2, BCAM, BCAN, BCAS3, BCAT1, BCL11A, BCL2L1, BCO2, BCS1L, BDKRB2, BEND4, BEND5, BIN2, BMP5, BMP6, BMP7, BNIPL, BOC, BORCS6, BORCS8, BRCA1,
BRD3OS, BST2, BTBD6, C1QTNF1, CACFD1, CACHD1, CACNA1D, CACNA1E, CACNA1G, CACNB2, CACNB3, CACNG4, CACNG6, CALB2, CALCRL, CAMK1G, CAMK2A, CAMK2B, CAMK2N2, CAMKV, CAP2, CAPG, CAPN1, CAPN3, CAPRIN2,
CARMIL2, CASQ1, CASZ1, CAVIN1, CBLN1, CBX4, CBX8, CCDC169, CCDC172, CCDC3, CCDC60, CCDC69, CCDC92, CCKBR, CCL26, CCND1, CCNJL, CD164L2, CD177, CD1D, CD244, CD300A, CD300LG, CD34, CD53,
CD74, CD82, CD93, CDA, CDC42EP3, CDC42SE1, CDH11, CDH13, CDH22, CDH26, CDH4, CDH5, CDHR1, CDK9, CDKN1A, CDKN1C, CDKN2A, CDKN3, CDX1, CDX2, CEBPA, CECR2, CENPE, CENPF, CENPH,
CENPN, CER1, CES2, CFAP65, CFAP95, CHCHD10, CHGA, CHL1, CHRNA9, CHST4, CHST5, CHST6, CIAO3, CIRBP, CISH, CITED4, CKM, CKMT2, CKS2, CLBA1, CLCNKA, CLCNKB, CLDN4, CLDN5, CLDN9,
CLEC14A, CLEC1A, CLK3, CLPSL2, CLPTM1, CLTB, CMTM3, CMTM5, CMYA5, CNN1, CNPPD1, CNRIP1, CNTNAP2, COBL, COCH, COL11A2, COL15A1, COL1A1, COL22A1, COL24A1, COL2A1, COL3A1, COL4A1, COL4A6, COL5A3,
COL6A3, COL9A2, COLEC11, COP1, COPZ2, COQ10A, COQ9, CORIN, CORO2B, CORO6, COX4I2, COX6A2, COX7A1, COXFA4L2, CPE, CPNE2, CPNE4, CPNE5, CPTP, CREB3L3, CREB5, CREG1, CREM, CRH, CRHBP,
CRIP1, CRIP2, CRLF1, CRYAB, CRYBA4, CRYBG1, CRYGD, CS, CSRP1, CSRP3, CSTF3, CTF1, CTNNA3, CTSB, CTTNBP2, CXCL1, CXCL14, CXCL2, CXCL3, CXCL5, CXCL6, CXCR4, CYB5R1, CYC1, CYFIP2,
CYP1A1, CYP26C1, CYP27A1, CYP46A1, CYSLTR2, DACH1, DACT1, DACT3, DAP, DAPK3, DAZ1, DAZ2, DAZ3, DAZ4, DAZL, DBNDD1, DCAF6, DCLK1, DCLK2, DCUN1D1, DDAH2, DDIT4, DDIT4L, DDX21, DDX46,
DEFB1, DENND5B, DEPP1, DES, DGAT1, DGKI, DGKK, DHRS9, DIAPH2, DIPK1B, DIPK2B, DLK1, DLL3, DLL4, DLX2, DLX5, DMPK, DMRT3, DNAH9, DNAJB2, DNAJC6, DNMT3B, DOC2B, DOCK11, DOCK5,
DOK4, DOK7, DPF2, DPF3, DPP7, DPPA3, DPPA4, DPYSL3, DRC7, DRD2, DTNA, DUSP26, DUSP4, DUSP5, DUSP7, DVL3, DYNLT3, DYRK1B, DYSF, EBI3, ECEL1, ECH1, ECHDC3, ECM1, ECSCR,
EDN1, EDNRA, EEF1A2, EEFSEC, EFHC2, EFNA1, EFNB2, EGFL7, EGFLAM, EID3, EIF1AD, ELAVL2, ELN, EMC10, EMCN, EMILIN3, EMP1, EMP2, ENG, ENO1, ENO3, ENPP1, ENTPD2, ENTREP1, EOMES,
EPAS1, EPN3, EPOP, EPS15L1, ERCC6L, ERF, ERICH2, ERP27, ESAM, ESM1, ESRRA, ESYT3, ETS1, EVX1, EXOC3L1, EXTL1, F2R, F2RL2, F2RL3, FABP1, FABP3, FAM110A, FAM124A, FAM124B, FAM184A,
FAM219B, FAM24A, FAM24B, FAM3A, FAM78A, FANCA, FAR1, FARSA, FAXDC2, FBN2, FBXL22, FBXO25, FBXO27, FBXO32, FBXO40, FBXO45, FBXW4, FBXW5, FCER1A, FCSK, FDXR, FEZ1, FGD6, FGF10, FGF12,
FGF16, FGF17, FGF18, FGF19, FGF21, FGF3, FGF4, FGF8, FGFBP3, FGFR4, FGL2, FHL2, FHOD3, FIBCD1, FILIP1, FITM1, FITM2, FKBP1A, FKBP1C, FLI1, FLT1, FLT4, FMNL2, FN1, FN3K,
FOSL2, FOXB1, FOXC2, FOXE3, FOXF1, FPGS, FRAT1, FRMD3, FRS3, FSD2, FSTL3, FXYD1, FXYD3, FXYD6, FXYD6P3, FXYD7, G0S2, G6PD, GABRB3, GABRP, GAD1, GADD45G, GAL, GALNT3, GARIN1B,
GAS2L1, GATA2, GATA3, GATA4, GATA5, GATM, GBA2, GCOM1, GDE1, GDF11, GDF2, GDF6, GDI1, GDPD5, GFAP, GFPT2, GGTA1, GHRH, GIMAP4, GIMAP6, GIMAP8, GIPC1, GIPR, GJA1, GJA4,
GJA5, GLB1L3, GLIPR1L1, GLIPR2, GLIS1, GLIS2, GLTP, GM2A, GMFG, GMPPA, GNA14, GNA15, GNG11, GNG4, GOT1, GPC4, GPD1, GPI, GPM6B, GPR162, GPR176, GPR55, GPR68, GPRC5B, GPRC5C,
GPRIN3, GPS1, GPX3, GRAMD2B, GRHL1, GRID2, GRIK3, GRIN2B, GRINA, GRM4, GRPR, GSC, GSG1, GSG1L, GSK3A, GSN, GSS, GSTK1, GSTM4, GUCY1A1, GYPA, GYPB, GYPE, GYS1, H2AC4,
H2AC8, HACD1, HAGH, HAND2, HAPLN1, HAS2, HCK, HCN4, HECW1, HELLS, HERPUD1, HES2, HES3, HES7, HEY1, HEY2, HGD, HHATL, HHIPL2, HID1, HK1, HLX, HNF1B, HOMER3, HOXA9,
HOXB2, HOXB3, HOXB9, HOXC6, HOXC8, HOXC9, HPCAL1, HRC, HRK, HSPB2, HSPB3, HSPB6, HSPB7, HSPB8, HTR2C, HTR7, ICAM2, ID4, IDH2, IDNK, IDO1, IER5L, IFITM1, IFITM2, IFITM3,
IGDCC4, IGF2, IGFBP3, IGFBP4, IGFBP5, IGFBP6, IGFBP7, IL12RB2, IL16, IL17B, IL17RD, IL20RA, IL23A, IL4R, IL6, ILDR2, INAFM2, INKA1, INKA2, INPP4A, INPP5A, INPP5D, INTS15, INTS6L, IQSEC2,
IRF2BP1, IRF2BP2, IRF7, IRX1, IRX2, IRX3, IRX6, ISL1, ITFG2, ITGA2B, ITGA8, ITGB1BP2, ITGB6, ITIH1, ITLN1, ITLN2, ITPKB, IZUMO2, JAG2, JAK1, JAKMIP1, JCAD, JMJD6, JMJD8, JOSD2,
JPH2, JPH4, JUP, KANK1, KAT2B, KAZALD1, KCNA5, KCNA7, KCNH2, KCNH7, KCNIP2, KCNJ11, KCNJ2, KCNK3, KCNMB1, KCNQ1, KCTD1, KCTD21, KDM6A, KIAA1191, KIAA1217, KIAA2013, KIF1A, KIF5C, KIFAP3,
KIT, KITLG, KLF2, KLF4, KLHDC8B, KLHL22, KLHL30, KLHL41, KLHL6, KLK13, KLK5, KLKB1, KMT2A, KNTC1, KRT16, KRT17, KRT19, KRT23, KRT7, KRT8, KYNU, L1CAM, L1TD1, LAIR1, LAIR2,
LAPTM5, LARGE2, LARP7, LBH, LCK, LCP1, LDB2, LDB3, LEFTY1, LEFTY2, LGALS12, LGALS3, LGI2, LGI4, LGR5, LHFPL4, LHX1, LHX5, LHX6, LIMS2, LIN37, LIN7A, LINGO1, LIPC, LIPT1,
LIX1, LIX1L, LMO1, LMO2, LMOD1, LMOD2, LNX1, LOXL1, LPAR6, LPL, LRMDA, LRP10, LRP3, LRP8, LRRC10, LRRC20, LRRC39, LRRC3B, LRRC4, LRRC4B, LRRC55, LRRC63, LRRN4, LRRTM3, LRTM1,
LSM5, LSMEM2, LTBP1, LTBR, LUM, LY6H, LYL1, LYPD1, LYPD6B, LYPLA2, LYSMD1, MAEA, MAFB, MAGEB6, MAGEB6B, MAGED2, MAMDC4, MAN2B1, MAP1A, MAP3K20, MAP3K21, MAP4K1, MAP4K2, MAPKAPK2, MAPKBP1,
MAPRE3, MARCHF11, MARCHF3, MASP1, MATN4, MAX, MAZ, MBD6, MCM3, MCM4, MCRIP2, MDGA1, MDK, MDN1, ME3, MECOM, MED7, MED9, MEDAG, MEF2C, MEF2D, MEGF10, MEIS1, MEIS2, MESP1,
MESP2, MEX3D, MFAP4, MGA, MGARP, MGAT4C, MICAL2, MIEF2, MIMS2, MIS18BP1, MITF, MIXL1, MLLT11, MLLT3, MLXIPL, MMAB, MMD, MMP11, MMP15, MMP25, MMRN2, MN1, MND1, MNDA, MOB3C,
MOBP, MOG, MPPE1, MPPED2, MRAS, MRC1, MRI1, MRPS21, MSGN1, MSL1, MSRB3, MST1, MST1L, MT1X, MT2A, MTFR1L, MTUS2, MUC4, MUL1, MUS81, MVK, MXRA7, MXRA8, MYADM, MYADML2,
MYBPC3, MYBPHL, MYCT1, MYH13, MYH6, MYH7, MYH7B, MYL3, MYL4, MYL6, MYL7, MYL9, MYO18B, MYOCD, MYOM1, MYOM2, MYOZ2, MYOZ3, MYRFL, MYZAP, N4BP2L1, NANOG, NANOGP1, NANOGP8, NARF,
NASP, NCALD, NCAN, NCKAP5, NCKIPSD, NDN, NDRG1, NDRG2, NDUFAF3, NDUFV1, NDUFV2, NEBL, NECAB2, NECTIN2, NECTIN4, NEDD9, NEURL1B, NFASC, NFE2L2, NFKBIZ, NFYC, NHERF2, NHLRC1, NICN1, NID2,
NIPSNAP3A, NIPSNAP3B, NKD1, NKIRAS2, NKTR, NKX2-3, NKX2-5, NKX2-6, NKX3-1, NLGN4X, NLGN4Y, NLRP1, NMNAT1, NMU, NOG, NOLC1, NOXA1, NPAS4, NPDC1, NPPA, NPY, NPY5R, NR1I3, NR2F2, NREP,
NRG1, NRN1, NRP2, NRSN2, NSG1, NT5E, NTF4, NTN4, NTRK1, NTRK3, NTS, NUFIP2, NUP153, NXF1, NXNL2, OBSCN, ODAM, OGG1, OGT, OIT3, OLFM1, OLFML2A, OLFML2B, ORAI3, OSMR,
OSR1, OTUD3, OTX1, P2RX6, P2RY6, PABPC1, PABPC3, PABPN1, PAF1, PALLD, PAM, PAPOLA, PAPPA, PARM1, PARP12, PARP3, PARS2, PBX2, PBX3, PCBP4, PCDH10, PCDH19, PCDH8, PCED1A, PCGF5,
PCK1, PCP4L1, PCSK1, PCYT2, PDE6B, PDGFA, PDGFC, PDK1, PDK2, PDLIM3, PDLIM5, PDLIM7, PDZD4, PDZD7, PEA15, PEAR1, PECAM1, PEDS1, PEDS1-UBE2V1, PEG10, PEMT, PET117, PEX11B, PF4, PF4V1,
PFDN4, PFKFB3, PFKFB4, PFKM, PFKP, PGAP6, PGF, PGLYRP4, PGM5, PGPEP1, PHACTR3, PHC1, PHC2, PHEX, PHLDA3, PHLDB2, PHOSPHO1, PHYHIP, PIGS, PIGT, PIK3R5, PIM2, PIN1, PKDCC, PKIA,
PKM, PKP2, PLA2G2A, PLA2G4F, PLAAT1, PLAAT3, PLAAT5, PLAT, PLAU, PLB1, PLCXD3, PLD3, PLEKHA1, PLEKHA7, PLEKHF1, PLEKHG1, PLEKHH2, PLG, PLK2, PLK3, PLN, PLOD1, PLOD2, PLPP2, PLPP4,
PLPP7, PLSCR5, PLVAP, PLXNA2, PMAIP1, PNMT, PNN, POFUT4, POLL, POLM, POLR2M, POLR3G, POMGNT2, POPDC2, POPDC3, POU5F1, POU5F1B, PPARGC1A, PPFIBP2, PPIP5K1, PPM1E, PPME1, PPP1R11, PPP1R12B, PPP1R13B,
PPP1R13L, PPP1R14C, PPP1R15A, PPP1R16A, PPP1R16B, PPP1R17, PPP1R1A, PPP1R1B, PPP1R3C, PPP1R3G, PPP2R2C, PPP2R3B, PPP3CC, PPP4R4, PPT2, PRADC1, PRAF2, PRCC, PRDX1, PRDX2, PRKAB1, PRKACA, PRKAG2, PRKCH, PRKDC,
PRPF40A, PRPH2, PRPS2, PRR14, PRR15, PRRC2C, PRSS22, PRSS23, PSAPL1, PSMB8, PTAR1, PTGES, PTGES3L, PTH2, PTMS, PTP4A3, PTPN14, PTPN6, PTPRB, PTPRE, PTPRS, PTPRZ1, PUF60, PXDC1, PYCARD,
PYGM, PYHIN1, QRICH2, QSER1, R3HCC1, RAB11B, RAB1B, RAB1C, RAB26, RAB33A, RAB35, RAB3B, RAB40C, RAB5IF, RABGGTA, RAC3, RAI14, RALB, RALGDS, RAMP2, RARA, RARB, RARRES2, RASAL1, RASD1,
RASL12, RASSF4, RASSF5, RBBP8NL, RBM24, RBM25, RBM38, RBM42, RBP4, RCOR2, RCSD1, REC8, REEP1, RELA, REN, REPIN1, REPS2, RESF1, RET, RETREG1, RFNG, RFTN1, RFWD3, RGL1, RGL2,
RGS16, RGS17, RGS3, RHOBTB3, RHOC, RHOD, RHOH, RHOJ, RIF1, RIGI, RIMS4, RING1, RIPPLY2, RIT2, RMND5B, RNF10, RNF14, RNF152, RNF187, RNF207, RNF208, RNF222, ROBO1, ROBO4, ROGDI,
RPA3, RPL12, RPL22L1, RPL3L, RRAD, RRAGD, RRAS, RSPO3, RTBDN, RTL8A, RTL8B, RTL8C, RTN4RL1, RXRG, RYR2, S100A10, S100A14, S100A4, S1PR1, SACS, SALL1, SALL3, SAMD10, SAMD14, SAMD3,
SASH1, SBSPON, SCARF1, SCHIP1, SCMH1, SCN3B, SCUBE3, SCYL1, SDHA, SDSL, SECTM1, SELENBP1, SELENOI, SELPLG, SEMA6A, SEPHS1, SEPTIN5, SERPINA1, SERPINC1, SERPIND1, SERPINE2, SERPINF1, SERTM2, SESN1, SEZ6L,
SFRP2, SFXN3, SFXN4, SGCA, SGK1, SGPP2, SH2D3C, SH2D5, SH3GLB2, SH3KBP1, SH3RF2, SHC1, SHD, SHE, SHFL, SHISA6, SHISAL2B, SIAH3, SIRPA, SIRT6, SLC14A2, SLC15A1, SLC16A12, SLC16A3, SLC1A2,
SLC1A3, SLC1A4, SLC1A6, SLC22A17, SLC25A11, SLC25A20, SLC25A23, SLC25A34, SLC25A4, SLC27A4, SLC27A6, SLC29A4, SLC2A1, SLC2A9, SLC30A10, SLC30A3, SLC34A2, SLC39A8, SLC40A1, SLC47A1, SLC47A2, SLC48A1, SLC4A7, SLC5A9, SLC7A4,
SLC8A1, SLF2, SLFN11, SLFN13, SLN, SMARCD3, SMIM24, SMIM3, SMOC1, SMPD1, SMPX, SMTNL2, SMYD1, SNAI1, SNAI2, SNAP25, SNTA1, SNTG2, SNX21, SOAT1, SOBP, SOD3, SORBS2, SORD, SOST,
SOX15, SOX18, SOX7, SP5, SP6, SP8, SPACDR, SPAG4, SPEG, SPHK1, SPIB, SPINK1, SPINK4, SPNS2, SPRY4, SPSB4, SRARP, SRI, SRL, SSH1, SSH2, SST, ST3GAL3, ST7, STAB1,
STAC2, STAP2, STARD9, STC1, STEAP1, STEAP1B, STEAP2, STING1, STK40, STMN2, STOM, STRA6, STUM, STX1B, STYXL2, SUGCT, SULT1A1, SULT1A2, SULT1A3, SULT1A4, SULT1C3, SULT1C4, SULT1E1, SUOX, SUPT16H,
SUPT7L, SUSD3, SVIL, SYNE1, SYNGR2, SYNPO2L, SYT13, SYT2, SYTL3, TACSTD2, TAF4B, TAFA4, TAGLN, TAL1, TAP2, TAPBPL, TASOR2, TAX1BP3, TBC1D10B, TBC1D17, TBX1, TBX2, TBX20, TBX5, TBX6,
TBXT, TCAP, TCEA3, TCF25, TCIM, TDRP, TEAD3, TECRL, TEK, TENM1, TERF2IP, TESK1, TET1, TEX15, TEX2, TF, TFAP2A, TFAP2B, TFEB, TFPI2, TGFB1I1, TGFB2, TGFB3, TGFBI, TGFBR2,
TGM2, THAP12, THEM6, THRA, THSD1, TIE1, TINAGL1, TINF2, TLE2, TLE6, TLX1, TM4SF1, TM7SF2, TMC1, TMCC3, TMED4, TMEM100, TMEM106C, TMEM117, TMEM127, TMEM132B, TMEM151B, TMEM163, TMEM175, TMEM176A,
TMEM176B, TMEM198, TMEM204, TMEM25, TMEM250, TMEM255B, TMEM40, TMEM41A, TMEM53, TMEM59L, TMEM64, TMEM71, TMEM80, TMEM8B, TMEM9B, TMOD1, TMPRSS11E, TMPRSS13, TMPRSS4, TMSB15A, TMUB2, TMX4, TNFRSF11A, TNFRSF11B, TNFRSF1A,
TNFRSF1B, TNMD, TNNC1, TNNI1, TNNI3, TNNT1, TNNT2, TNNT3, TNP1, TNRC6A, TNS4, TOMM40, TOMM7, TOP2A, TP53I11, TP53I13, TP53INP2, TPK1, TPM1, TPM2, TPPP3, TPRA1, TPRG1L, TRAF4, TRAF5,
TRANK1, TRAPPC14, TRDN, TREM2, TRH, TRIM16, TRIM16L, TRIM45, TRIM54, TRIM55, TRIM63, TRIM69, TRIM71, TRIM8, TRIM9, TRPC4, TRPC6, TSC22D3, TSEN54, TSPAN15, TSPAN18, TSPAN2, TSPAN31, TSPAN32, TSPAN7,
TSPYL2, TTC23, TTC39B, TTF2, TTN, TUBA4A, TUBB2A, TYROBP, UBC, UBE2L6, UBE2QL1, UBR5, UBXN6, UCK2, UCMA, UCP2, UGT8, UNC13A, UNC45B, UNC5A, UNC5B, UNC5D, UPK1A, UPK2, UQCRC1,
USB1, USP2, USP21, USP43, USP44, USP5, USP9X, UST, VAMP2, VAMP5, VASH1, VASH2, VAT1L, VCAM1, VEGFB, VEGFD, VEPH1, VGLL1, VGLL2, VGLL4, VIM, VIPAS39, VLDLR, VPS37B, VPS52,
VRTN, VSTM2L, VTCN1, VWDE, WASF1, WDHD1, WDR13, WDR18, WDR93, WFDC1, WFIKKN1, WNT11, WNT2, WNT5A, WNT6, WNT8A, WWC2, WWP2, XIRP1, XIRP2, XRCC4, XXYLT1, YBX3, YTHDC1, ZAP70,
ZBTB22, ZBTB7C, ZCCHC12, ZCCHC18, ZDHHC22, ZFAND2B, ZFP36L1, ZFYVE19, ZG16, ZIC3, ZMAT4, ZMYM2, ZNF205, ZNF219, ZNF35, ZNF362, ZNF385A, ZNF408, ZNF428, ZNF444, ZNF467, ZNF483, ZNF488, ZNF503, ZNF518A,
ZNF579, ZNF580, ZNF653, ZNF688, ZNF692, ZNF764, ZNF771, ZNF775, ZNF865, ZSWIM3

Gene list: PMC6420765-12864 2019 5550 MOESM4 ESM.xlsx-R D4 Vs D9-Row Names CENPX
Study: PMC6420765
